Phenotype: abnormal cartilage physiology
Species: Mus musculus
Database: Mouse Genome Informatics, Mammalian Phenotype annotations of single-gene genotypes
Description: any functional anomaly of the nonvascular, resilient, flexible connective tissue found primarily in joints, walls of the thorax, and tubular structures, but which also comprises most of the skeleton in early fetal life
Identifier: MP:0031306
Synonyms: abnormal cartilage tissue physiology
Parent terms: is a abnormal skeleton physiology
Child terms with annotated genes: abnormal chondrocyte physiology (42)

Genes whose perturbation gives this phenotype (1):
- Fgf9 (fibroblast growth factor 9): Fgf9<tm1.2Zqch>/Fgf9<tm1.2Zqch> PMID:33959039

Further genes annotated to more specific terms (42):
Cant1 Cav1 Ccn2 Col27a1 Col2a1 Col9a1 Comp Derl2 Edil3 Enpp1 Esr1 Evc2 Fgfr3 Flnb Glg1 Gpc6 Hspg2 Ihh Kdm6b Matn3 Mia3 Mir140 Nacc1 Nlrp3 Nudt7
Papss2 Pbx1 Phex Phospho1 Pthlh Scube2 Sfrp2 Shh Sostdc1 Spin4 Spon1 Thra Thrb Tns3 Trip11 Wdr4 Wnt9a
